Set: angptl3
Organism: Homo sapiens
Source: Harmonizome dataset GeneRIF Biological Term Annotations
Set type: biological term
Association: gene-biological term associations from literature-supported statements describing functions of genes
Measurement: association by literature curation
angiopoietin-like 3. This gene encodes a member of a family of secreted proteins that function in angiogenesis. The encoded protein, which is expressed predominantly in the liver, is further processed into an N-terminal coiled-coil domain-containing chain and a C-terminal fibrinogen chain. The N-terminal chain is important for lipid metablism, while the C-terminal chain may be involved in angiogenesis. Mutations in this gene cause familial hypobetalipoproteinemia type 2. [provided by RefSeq, Feb 2013] (NCBI Entrez Gene Database, 27329)

Genes (17):
MIR27B, TBL2, CILP2, LIPC, LPL, GCKR, ANGPTL4, ANGPTL3, CETP, TIMD4, HNF1A, APOA5, TRIB1, RXRA, TRIB2, GALNT2, ANGPTL8
